distal arthrogryposis type 5D
Caenorhabditis elegans, Alliance of Genome Resources disease annotations

A distal arthrogryposis characterized by severe camptodactyly of the hands, mild camptodactyly of the toes, extension contractures of the knee, and distinctive facial features that has material basis in homozygous or compound heterozygous mutation in the ECEL1 gene on chromosome 2q37.1.

Identifier: DOID:0111594
Synonyms: DA5D; distal arthrogryposis type 5 without ophthalmoparesis; distal arthrogryposis type 5 without ophthalmoplegia; ECEL1-related condition
Parent terms: is a distal arthrogryposis; is a autosomal recessive disease
Evidence codes: IEA electronic annotation

Associated genes (4):
- nep-9 (Neprilysin): implicated via orthology, IEA based on ECEL1 (Hsa)
- nep-4 (Peptidase M13 C-terminal domain-containing protein): implicated via orthology, IEA based on ECEL1 (Hsa)
- nep-24 (NEPrilysin metallopeptidase family): implicated via orthology, IEA based on ECEL1 (Hsa)
- nep-20 (NEPrilysin metallopeptidase family): implicated via orthology, IEA based on ECEL1 (Hsa)
